hypertrophic cardiomyopathy 25
Xenopus laevis, Alliance of Genome Resources disease annotations

A familial hypertrophic cardiomyopathy that has material basis in heterozygous mutation in the TCAP gene on chromosome 17q12.

Identifier: DOID:0110328
Synonyms: cardiomyopathy familial hypertrophic 25; CMH25
Parent terms: is a familial hypertrophic cardiomyopathy; is a dilated cardiomyopathy
Evidence codes: IEA electronic annotation

Associated genes (2):
- tcap.L (titin-cap L homeolog): implicated via orthology, IEA based on TCAP (Hsa)
- tcap.S (titin-cap S homeolog): implicated via orthology, IEA based on TCAP (Hsa)
